Organism: Danio rerio
Source: FishEnrichr library GO Biological Process 2018
Set type: genes annotated to a Gene Ontology biological process

Genes (10):
- dzip1l (DAZ interacting zinc finger protein 1 like)
- adcyap1a (adenylate cyclase activating polypeptide 1a)
- tmem231 (transmembrane protein 231)
- plekhm2 (pleckstrin homology and RUN domain containing M2)
- adcyap1b (adenylate cyclase activating polypeptide 1b)
- rack1 (receptor for activated C kinase 1)
- afdna (afadin, adherens junction formation factor a)
- bora (bora aurora kinase A activator)
- vipb (vasoactive intestinal peptide b)
- vip (vasoactive intestinal peptide)

Set: regulation of protein localization (GO:0032880)
